LRRFIP1 (LRR binding FLII interacting protein 1)
Homo sapiens, TFLink, small-scale evidence

Targets (2):
- EGFR (epidermal growth factor receptor): inferred by curator [TRRUST]; PMID 29087512, 14522076
- TNF (tumor necrosis factor): chromatin immunoprecipitation assay, electrophoretic mobility shift assay, inferred by curator, surface plasmon resonance array [HTRI, TRRUST]; PMID 16199883, 29087512, 22900683
